microRNA set: T cell activation involved in immune response (GO:0002286)
Species: Homo sapiens
Database: miEAA, GO Annotations indirect mature

microRNAs (190):
hsa-let-7b-5p, hsa-miR-1-3p, hsa-miR-106a-5p, hsa-miR-106b-5p, hsa-miR-1207-5p, hsa-miR-122-5p, hsa-miR-1224-3p, hsa-miR-1229-3p, hsa-miR-124-3p, hsa-miR-125a-3p, hsa-miR-1266-3p, hsa-miR-1277-5p, hsa-miR-1304-3p, hsa-miR-1306-5p, hsa-miR-130a-3p, hsa-miR-130b-3p, hsa-miR-1324, hsa-miR-1343-5p, hsa-miR-145-5p, hsa-miR-150-5p, hsa-miR-1539, hsa-miR-17-5p, hsa-miR-185-3p, hsa-miR-186-3p, hsa-miR-190a-3p,
hsa-miR-191-3p, hsa-miR-205-3p, hsa-miR-208a-3p, hsa-miR-208b-3p, hsa-miR-20a-5p, hsa-miR-20b-5p, hsa-miR-212-5p, hsa-miR-216b-3p, hsa-miR-223-5p, hsa-miR-26a-5p, hsa-miR-301a-3p, hsa-miR-301b-3p, hsa-miR-302a-3p, hsa-miR-302b-3p, hsa-miR-302c-3p, hsa-miR-302d-3p, hsa-miR-302e, hsa-miR-30a-5p, hsa-miR-30b-5p, hsa-miR-30c-5p, hsa-miR-30d-5p, hsa-miR-30e-5p, hsa-miR-3126-5p, hsa-miR-3135b, hsa-miR-3150a-3p,
hsa-miR-3151-5p, hsa-miR-3166, hsa-miR-3175, hsa-miR-320a-3p, hsa-miR-320b, hsa-miR-320c, hsa-miR-320d, hsa-miR-329-3p, hsa-miR-335-5p, hsa-miR-34a-5p, hsa-miR-3606-3p, hsa-miR-3617-5p, hsa-miR-362-3p, hsa-miR-3652, hsa-miR-3658, hsa-miR-3666, hsa-miR-367-5p, hsa-miR-3714, hsa-miR-372-3p, hsa-miR-373-3p, hsa-miR-381-3p, hsa-miR-3919, hsa-miR-3934-5p, hsa-miR-3941, hsa-miR-410-3p,
hsa-miR-4253, hsa-miR-4278, hsa-miR-4282, hsa-miR-4283, hsa-miR-4295, hsa-miR-4297, hsa-miR-4423-5p, hsa-miR-4429, hsa-miR-4430, hsa-miR-4456, hsa-miR-4468, hsa-miR-4489, hsa-miR-4492, hsa-miR-4495, hsa-miR-4498, hsa-miR-4505, hsa-miR-454-3p, hsa-miR-4635, hsa-miR-4651, hsa-miR-466, hsa-miR-4667-5p, hsa-miR-4672, hsa-miR-4698, hsa-miR-4700-5p, hsa-miR-4731-5p,
hsa-miR-4756-3p, hsa-miR-4757-5p, hsa-miR-4761-3p, hsa-miR-4763-3p, hsa-miR-4763-5p, hsa-miR-4768-5p, hsa-miR-4772-3p, hsa-miR-4786-5p, hsa-miR-483-3p, hsa-miR-499a-5p, hsa-miR-5001-5p, hsa-miR-5011-5p, hsa-miR-503-3p, hsa-miR-504-3p, hsa-miR-5089-5p, hsa-miR-511-3p, hsa-miR-512-3p, hsa-miR-513a-3p, hsa-miR-513c-3p, hsa-miR-519d-3p, hsa-miR-520a-3p, hsa-miR-520b-3p, hsa-miR-520c-3p, hsa-miR-520d-3p, hsa-miR-520e-3p,
hsa-miR-520g-3p, hsa-miR-520h, hsa-miR-526b-3p, hsa-miR-541-3p, hsa-miR-548c-3p, hsa-miR-5581-5p, hsa-miR-5585-3p, hsa-miR-5589-5p, hsa-miR-5787, hsa-miR-603, hsa-miR-605-3p, hsa-miR-607, hsa-miR-608, hsa-miR-6080, hsa-miR-6132, hsa-miR-619-5p, hsa-miR-640, hsa-miR-641, hsa-miR-6501-5p, hsa-miR-6502-3p, hsa-miR-6505-5p, hsa-miR-6506-5p, hsa-miR-6514-3p, hsa-miR-654-5p, hsa-miR-6744-3p,
hsa-miR-6747-3p, hsa-miR-6756-5p, hsa-miR-6763-5p, hsa-miR-6766-5p, hsa-miR-6769a-5p, hsa-miR-6769b-5p, hsa-miR-6778-3p, hsa-miR-6782-5p, hsa-miR-6789-5p, hsa-miR-6790-3p, hsa-miR-6808-5p, hsa-miR-6813-3p, hsa-miR-6821-3p, hsa-miR-6824-5p, hsa-miR-6825-5p, hsa-miR-6833-3p, hsa-miR-6836-5p, hsa-miR-6862-5p, hsa-miR-6873-3p, hsa-miR-6873-5p, hsa-miR-6875-5p, hsa-miR-6878-3p, hsa-miR-6893-5p, hsa-miR-6894-3p, hsa-miR-7-5p,
hsa-miR-744-3p, hsa-miR-762, hsa-miR-764, hsa-miR-7845-5p, hsa-miR-7856-5p, hsa-miR-8063, hsa-miR-8089, hsa-miR-8485, hsa-miR-9-3p, hsa-miR-92a-2-5p, hsa-miR-92b-3p, hsa-miR-93-5p, hsa-miR-939-5p, hsa-miR-940, hsa-miR-942-5p
